Term: adenocarcinoma
Species: Homo sapiens
Database: DISEASES (Jensen lab), knowledge channel; confidence from 1 to 5
Description: A carcinoma that has material basis in abnormally proliferating cells, derives from epithelial cells, which originate in glandular tissue.
Identifier: DOID:299
Synonyms: adenocarcinomas; basal cell adenocarcinoma; basal cell adenocarcinomas; oxyphilic adenocarcinoma; oxyphilic adenocarcinomas
Parent terms: is a carcinoma
Child terms with annotated genes: renal cell carcinoma (2); bile duct adenocarcinoma (34)

Genes annotated directly: confidence 5, MedlinePlus (34):
- ARAF (A-Raf proto-oncogene, serine/threonine kinase)
- ARID1A (AT-rich interaction domain 1A)
- BAP1 (BRCA1 associated deubiquitinase 1)
- BRAF (B-Raf proto-oncogene, serine/threonine kinase)
- BRCA1 (BRCA1 DNA repair associated)
- BRCA2 (BRCA2 DNA repair associated)
- CDK6 (cyclin dependent kinase 6)
- EGFR (epidermal growth factor receptor)
- ERBB3 (erb-b2 receptor tyrosine kinase 3)
- FGFR2 (fibroblast growth factor receptor 2)
- GNAS (GNAS complex locus)
- IDH1 (isocitrate dehydrogenase (NADP(+)) 1)
- IDH2 (isocitrate dehydrogenase (NADP(+)) 2)
- KMT2C (lysine methyltransferase 2C)
- KRAS (KRas proto-oncogene, GTPase)
- LAMA2 (laminin subunit alpha 2)
- MET (MET proto-oncogene, receptor tyrosine kinase)
- NDC80 (NDC80 kinetochore complex component)
- NF1 (neurofibromin 1)
- NRAS (NRAS proto-oncogene, GTPase)
- PBRM1 (polybromo 1)
- PCDHA13 (protocadherin alpha 13)
- PEG3 (paternally expressed 3)
- PIK3CA (phosphatidylinositol-4,5-bisphosphate 3-kinase catalytic subunit alpha)
- PTEN (phosphatase and tensin homolog)
- PTPN3 (protein tyrosine phosphatase non-receptor type 3)
- RADIL (Rap associating with DIL domain)
- RB1 (RB transcriptional corepressor 1)
- RNF43 (ring finger protein 43)
- ROBO2 (roundabout guidance receptor 2)
- SMAD4 (SMAD family member 4)
- TERT (telomerase reverse transcriptase)
- TP53 (tumor protein p53)
- TSC1 (TSC complex subunit 1)

Further genes annotated to more specific terms (2):
SAA1, SAA2
